# SCML4

Organism: Homo sapiens
Source: miEAA, NPInter mature

microRNAs (10):
- hsa-miR-1258
- hsa-miR-2054
- hsa-miR-2116-3p
- hsa-miR-3122
- hsa-miR-379-3p
- hsa-miR-411-3p
- hsa-miR-449b-3p
- hsa-miR-551b-3p
- hsa-miR-589-3p
- hsa-miR-708-3p
